carpal tunnel syndrome 1
Homo sapiens, Alliance of Genome Resources disease annotations

A carpal tunnel syndrome that has material basis in heterozygous mutation in the TTR gene on chromosome 18q12.1.

Identifier: DOID:0070466
Synonyms: CTS1
Parent terms: is a autosomal dominant disease; is a carpal tunnel syndrome
Evidence codes: IAGP association of genotype and phenotype

Associated genes (1):
- TTR (transthyretin): implicated, IAGP
